Cell type: Intestinal stem cell, Intestinal crypt
Species: Homo sapiens
Database: CellMarker 2.0
Cell Ontology: CL:0000034
Papers: Isolation and characterization of intestinal stem cells based on surface marker combinations and colony-formation assay. Gastroenterology 2013 (PMID 23644405)
Tissue: Intestinal crypt
Condition: normal

Marker genes (3):
- ALCAM (activated leukocyte cell adhesion molecule): reported as CD166; experiment (PMID 23644405)
- CD24 (CD24 molecule): experiment (PMID 23644405)
- CD44 (CD44 molecule (IN blood group)): experiment (PMID 23644405)
